GO term: endoplasmic reticulum-plasma membrane contact site
Species: Macaca mulatta
Database: Gene Ontology annotations
Description: A contact site between the endoplasmic reticulum membrane and the plasma membrane, structured by bridging complexes.
Identifier: GO:0140268
Synonyms: endoplasmic reticulum-plasma membrane contact junction; EPCS; ER-plasma membrane contact site; ER-PM contact site
Parent terms: is a organelle membrane contact site
Aspect: cellular component
Evidence codes: IBA biological aspect of ancestor; IEA electronic annotation

Genes annotated directly (8):
- GRAMD1A (GRAM domain containing 1A): is active in, IBA | located in, IEA
- GRAMD1B (GRAM domain containing 1B): is active in, IBA | located in, IEA
- GRAMD1C (GRAM domain containing 1C): is active in, IBA | located in, IEA
- IQSEC1 (IQ motif and Sec7 domain ArfGEF 1): is active in, IEA
- OSBPL3 (oxysterol binding protein like 3): is active in, IEA
- OSBPL8 (oxysterol binding protein like 8): is active in, IEA | located in, IEA
- PITPNM1 (phosphatidylinositol transfer protein membrane associated 1): is active in, IEA | located in, IEA
- PITPNM2 (phosphatidylinositol transfer protein membrane associated 2): located in, IEA | is active in, IEA

Genes annotated directly: located in, IEA (6):
STIMATE, C2CD2L, SARAF, OSBPL5, SACM1L, ESYT3
